# IBUPROFEN, SODIUM SALT

Organism: Homo sapiens
Source: Harmonizome dataset DGIdb Drug Targets 2026
Set type: drug
Association: protein-drug associations by data aggregation and curation
Measurement: association by data aggregation

Genes (40):
UGT2B4, AMACR, UGT2B17, LST1, SLC5A8, LTA, SLC36A1, UGT2B7, UGT1A3, PTGER1, PTGS1, UGT1A9, VHL, APC, CXCR1, NOS3, IFNG, COMT, NOS2, FAAH, DDIT3, ASIC1, CYP2B6, CYP19A1, PTGER4,
PTGS2, NOS1, CXCR2, TNF, PTGER2, CXCL8, ABCB1, TARDBP, HPGD, PIK3CA, CYP1A2, CYP3A4, CYP2C9, CYP2C19, CYP2D6

Link: https://dgidb.org/results?searchType=drug&searchTerms=IBUPROFEN, SODIUM SALT
